spindle midzone
Candida albicans SC5314, Gene Ontology annotations

The area in the center of the spindle where the spindle microtubules from opposite poles overlap.

Identifier: GO:0051233
Synonyms: central spindle; spindle equator
Parent terms: is a cellular anatomical structure; part of spindle
Child terms with annotated genes: mitotic spindle midzone (16); meiotic spindle midzone (1)
Aspect: cellular component
Evidence codes: IBA biological aspect of ancestor; IDA direct assay

Genes annotated directly (3):
- CAALFM_C111250WA (microtubule-binding protein): is active in, IBA
- DAD2 (Dad2p): located in, IDA PMID:21571923
- IPL1 (aurora kinase): is active in, IBA

Further genes annotated to more specific terms (13):
CLB2, CDC28, RPN8, CAALFM_C205270WA, CAALFM_C107360WA, CAALFM_C702780WA, KIP3, BMH1, CDC5, CDC14, ASE1, CDC48, CAALFM_C102240WA
